Organism: Homo sapiens
Source: miEAA, NPInter precursor

microRNAs (4):
hsa-mir-137, hsa-mir-26a-1, hsa-mir-30c-1, hsa-mir-98

microRNA set: MTRF1
